Organism: Homo sapiens
Source: DisGeNET, all sources
Class: Neoplastic Process

Score below 0.1, mostly text-mined (7):
ACVR1, RPE65, TGFB3, UVRAG, TP63, CKAP4, MIB1

Disease: Grade I Chondrosarcoma
UMLS: C1337014
